Organism: Danio rerio
Source: FishEnrichr library GO Biological Process 2018
Set type: genes annotated to a Gene Ontology biological process

Genes (13):
marcksb, myf6, ankrd1a, tnni3k, cdkn1a, myog, ankrd2, ankrd1b, klhl40b, myf5, myod1, marcksa, klhl40a

Set: skeletal muscle cell differentiation (GO:0035914)
